Organism: Homo sapiens
Source: Enrichr library BioPlex 2017
Set type: proteins that physically interact with the named protein or belong to its complex
Resource: http://bioplex.hms.harvard.edu/

Genes (21):
HSPA8, CCDC97, SNRPA1, CST6, CALML3, CTSH, SNRPN, QPRT, NKAPD1, SNRPE, ZRSR2, FGB, SNRPF, TRMT2A, SNRPG, RBM17, SNRNP27, GTF2E2, CYP1A1, SF3A3, GM2A

Gene list: SF3A1
